# ubiquitin conjugating enzyme activity

Organism: Aspergillus nidulans FGSC A4
Source: Gene Ontology annotations
Aspect: molecular function
Evidence codes: IBA biological aspect of ancestor; IEA electronic annotation

Isoenergetic transfer of ubiquitin from one protein to another via the reaction X-ubiquitin + Y = Y-ubiquitin + X, where both the X-ubiquitin and Y-ubiquitin linkages are thioester bonds between the C-terminal glycine of ubiquitin and a sulfhydryl side group of a cysteine residue.

Genes annotated directly: enables, IEA (5):
ANIA_07577 ANIA_04399 ANIA_10324 ANIA_00482 ANIA_03644

Genes annotated directly: enables, IBA; IEA (17):
ANIA_00226 ANIA_00883 ANIA_01159 ANIA_01761 ANIA_02212 ANIA_02413 ANIA_02761 ANIA_03136 ANIA_05351 ANIA_05495 ANIA_07338 ANIA_08258 ANIA_08702 ANIA_10365 ANIA_10874 pex4 uvsJ

Identifier: GO:0061631
Parent terms: is a ubiquitin-protein transferase activity; is a ubiquitin-like protein conjugating enzyme activity
